Organism: Rattus norvegicus
Source: Alliance of Genome Resources disease annotations
Evidence codes: IEA electronic annotation

Associated genes (1):
- Bcs1l (BCS1 ubiquinol-cytochrome c reductase complex chaperone): implicated via orthology, IEA based on BCS1 (Sce), BCS1L (Hsa), Bcs1l (Mmu)

Disease: GRACILE syndrome
A mitochondrial disorder characterized by fetal growth restriction, aminoaciduria, cholestasis, iron overload, lactocidosis, and early death that has material basis in homozygous or compound heterozygous mutation in the BCS1L gene on chromosome 2q35.
Identifier: DOID:0111455
Synonyms: Fellman disease; Fellman syndrome; Finnish lactic acidosis with hepatic hemosiderosis; Finnish Lethal Neonatal Metabolic Syndrome; FLNMS; growth delay-aminoaciduria-cholestasis-iron overload-lactic acidosis-early death syndrome
Parent terms: is a autosomal recessive disease; is a hemosiderosis; is a cholestasis; is a syndrome; is a lactic acidosis; is a mitochondrial metabolism disease; is a Renal Aminoacidurias; is a Fetal Growth Retardation
